# adherens junction

Organism: Drosophila melanogaster
Source: FlyBase phenotype annotations (phenotypic class, or the anatomical structure affected)

Genes whose perturbation gives this phenotype (38):
- alpha-Cat (alpha Catenin): α-Cat<GD8808> (somatic clone) PMID:22266901; α-Cat<1> (adult stage, somatic clone) PMID:25653389
- Archease (archease): Archease<dsj-169> (increased number, larval stage) PMID:36111596
- arm (armadillo): arm<043A01> (germline clone) PMID:15024404; arm<3> PMID:15479740
- bark (bark beetle): bark<L200> (P-stage, somatic clone) PMID:38305711
- baz (bazooka): baz<4> PMID:12510194; baz<4> (pupal stage, somatic clone) PMID:25725070; baz<815-8> (pupal stage, somatic clone) PMID:25725070
- bor (belphegor): bor<1520> (somatic clone, third instar larval stage) PMID:30735663
- CG14427 (uncharacterized protein): moat<2A> (embryonic stage) PMID:38922850
- cno (canoe): cno<R2> PMID:19596848
- crb (crumbs): crb<11A22> (embryonic stage 10) PMID:16129788; crb<11A22> (somatic clone) PMID:11850624; crb<D88-3> (somatic clone) PMID:11850624; 5 more
- dlg1 (discs large 1): dlg1<14> (ectopic) PMID:8830775; dlg1<14> PMID:12510194; dlg1<unspecified> PMID:10884224
- E2f1 (E2F transcription factor 1): E2f1<rM729> (somatic clone, third instar larval stage) PMID:30735663
- ed (echinoid): ed<lF20> (somatic clone) PMID:16854971; ed<F72> (somatic clone) PMID:16854971
- grh (grainy head): grh<unspecified> PMID:12466193
- InR (Insulin-like receptor): InR<574> (somatic clone, third instar larval stage) PMID:30735663
- kst (karst): kst<CPTI002266> (embryonic stage) PMID:32588528
- l(2)gl (lethal (2) giant larvae): l(2)gl<unspecified> PMID:10884224; l(2)gl<4> (pupal stage, somatic clone - tissue specific) PMID:34493070
- Magi (magi): Magi<ex214> (pupal stage, somatic clone) PMID:25725070
- mbt (mushroom bodies tiny): mbt<P1> (somatic clone, wandering third instar larval stage) PMID:30885947; mbt<P1> (wandering third instar larval stage) PMID:30885947
- mmy (mummy): mmy<IK63> PMID:16368930
- nrv2 (nervana 2): nrv2<k13315> (P-stage, somatic clone) PMID:38305711
- obe (obelus): obe<1> PMID:26644515
- Optix (optix): Optix<1> (late third instar larval stage, somatic clone) PMID:25074684
- POSH (Plenty of SH3s): POSH<k15815> PMID:20933214; POSH<UAS.cSa> PMID:20933214
- Rab11 (Rab11): Rab11<ΔFRT> (somatic clone) PMID:17715175
- Rap1 (Rap1 GTPase): Rap1<rvB1> (somatic clone) PMID:11847339; Rap1<P5709> (somatic clone) PMID:11847339
- Rho1 (Rho1): Rho1<72O> (somatic clone) PMID:19506041; Rho1<72F> (somatic clone) PMID:19506041
- Rok (Rho kinase): Rok<2> (somatic clone) PMID:19506041
- rst (roughest): rst<6> PMID:17428827
- sca (scabrous): sca<BP2> PMID:11784069
- scrib (scribble): scrib<673> PMID:15611336
- sdk (sidekick): sdk<MB05054> (pupal stage) PMID:31353316
- sdt (stardust): sdt<XP> (embryonic stage) PMID:28219947
- Sec23 (Secretory 23): Sec23<9G> PMID:20520821
- Sec24CD (Secretory 24CD): Sec24CD<IP> PMID:20520821
- shg (shotgun): shg<ΔS+LK> (somatic clone, third instar larval stage) PMID:28219947; shg<ΔβS.GFP> (somatic clone, third instar larval stage) PMID:28219947; shg<ΔS.GFP> (somatic clone, third instar larval stage) PMID:28219947; 3 more
- shi (shibire): shi<1> (pupal stage, conditional - heat sensitive) PMID:16326392
- sqh (spaghetti squash): sqh<SuperNova-Red> (pupal stage, conditional) PMID:31353316
- yrt (yurt): yrt<75> PMID:16950127
